Factor: NFE2L2 (NFE2 like bZIP transcription factor 2) (part 3 of 3)
Species: Homo sapiens
Database: GTRD 20.06
Method: at least one ChIP-seq meta-cluster of the factor in the promoter, -1000 to +100 bp from the transcription start site

Bound genes, continued:
BTG1 ALMS1 COA3 CLOCK ENSG00000269646 SEPSECS TMX1 AC016831.1 GNG5 BFSP1 TSR2 MTPN ZFAND2A-DT TTC33 ENSG00000251550 CFAP119 KAT6A RNASEH1 FAM9B SRCIN1 INTS11 NDUFAF4 OXSR1 BOD1 FAAP20
RNU6-297P PTRHD1 PEX12 THAP7-AS1 LGALS13 DOCK5 PTCH1 CREG1 NR1D2 FN3KRP GSTO1 ZSCAN5A-AS1 ENSG00000240006 ANP32A APEX1 COL6A4P1 WAPL NEU1 MIR1250 FABP5P5 NDUFA11 COP1 AC092265.1 RN7SL525P MDN1
L3HYPDH RNF130 RHOT1 ZNF500 AHI1 MIR4734 ENSG00000240063 FBXO30 CDKN1C SCO2 NRIP3-DT MFAP2 ENSG00000205622 XIST LUCAT1 TTK JAM3 AC083880.1 ANK3 OSGEP CSE1L-DT ENSG00000253428 ANAPC4 SNORD12C KLF7
PYM1 UCK2 CRYZL1 MXD1 STXBP3 ERGIC3 ENSG00000145391 RASA1 ENSG00000272869 ENSG00000259595 TOGARAM2 C12orf60 TBCCD1 RPAIN LINC01271 HDAC7 FARS2 MOGS KAT7 PSMF1 RHPN2 RDH10 PICALM BANF1 TRIM37
MAGEF1 ZFP62 RBFOX2 EEF2 E2F4 PPP2R3C ISG20L2 ENSG00000231920 CABIN1 PCIF1 ANKRD10 H3P18 CHSY1 ENSG00000262096 GPATCH3 TMEM222 DUX4L17 H2AC15 CDK12 ASNSD1 GPRIN2 RPL29 ENSG00000254732 SIN3A ENSG00000227482
CDKN2B GOLT1B MRPS18B ZNF592 TDP2 SP140 HARS2 HLCS MIR762HG MIR4521 METTL1 COA6-AS1 METTL9 HS3ST5 MRGBP SEC11A RNF217 CASS4 ZNF593 RRN3 DYNLT2B ENSG00000244627 LINC02868 CEP95 ZFHX2
AL162595.2 CDYL APIP GNB1-DT HNRNPA1 WTAP B4GALT5 ZC3H10 SYNE3 SLC8A2 GNAT1 CAAP1 RNU5B-1 CXCL3 AF123462.1 HDDC2 SIAH1 ENSG00000227953 HSDL2 CRNKL1 RNA5SP493 TFAP4 ENSG00000254854 HOXA1 DHODH
MYO18B AC027801.3 RASSF2 CASKIN2 MSH2 CYP26B1 CDV3 RALGPS1 INVS E4F1 TAF8 TSEN34 FIS1 SAXO5 AC108868.2 GHRL NDUFA7 STAU2-AS1 STARD7 ENSG00000226756 AC005229.4 ARFGAP2 PIGX FXN ENSG00000272438
SLC44A1 NFYA DCXR ALS2 SLC2A1 H2AC8 DUS2 CFL1P1 AL133346.1 AFG1L RNU6-951P NDUFA12 PTPRO NDUFAF6 C11orf71 EPB41L4A LENG8-AS1 SCAND1 MEX3C PISD RUSC1 CDYL-AS1 LOC105369885 ENSG00000258017 COX8A
PCED1B PYGO1 SNORA24 VEGFA COPS6 AC091271.1 SIGMAR1 SRD5A3 SHARPIN MIR4458HG ENSG00000233937 TTLL4 LINC01352 PSMG1 RBM28 DSCC1 PCGF5 DTYMK MYLIP SGK3 RAN AP4S1 ZC2HC1C RWDD2B ORC3
DNAJB9 RAP1GDS1 EHD1 APOBEC1 MRC2 ZNF526 ZC3H13 ABITRAM TAF9 SH3BP2 CCDC190 ZNF91 PRCC WWC2 ATP9B ENSG00000259370 NOP56 GSK3B CPEB2-DT MGLL SUSD1 NAGLU PRH1 CDC42SE1 AL356441.1
ENSG00000272679 AVL9 AL354977.1 TAF13 NOB1 HILPDA-AS1 MRPL3 TMED7-TICAM2 ARRDC1-AS1 Vault-3 STAT1 LAMTOR1 UQCC5 SNHG12 PPP2CB DDX27 ABHD14A MAP2K3 SDAD1 HOOK1 IST1 ABL1 CORO7 DOLK PSMA7
ENSG00000250644 FCGRT FTL ARAP1-AS2 ATP6V0D1-DT KIF15 PPP1R15A HOOK3 FSCN1 STAT2 DZANK1 YBX3 ENSG00000238123 STAT4-AS1 AC132872.1 NPDC1 ENSG00000264920 SBNO1 SGCE NELFA LINC01829 FBXO34 ENSG00000256377 CYP1A1 ENSG00000279683
SDCBP2-AS1 CSNK1D CDC45 LIX1L AC020891.1 GRIK1-AS3 INTS12 UQCC6 PCDH1 ERP29 HMGB1P50 MRRF SLC7A8 SPG11 LRRC27 HPSE PJA2 RCOR1 SEC1P MT1P3 RPS27L SETD1A PPHLN1 ANAPC2 ROCK2
MICOS10 LIFR CARS1 CTNNB1 SPATA2L CLK3 RFX1 RASSF4 ENSG00000277460 PSRC1 STAT6 DCTN5 LOC100652758 FAM13C ATL2 SRSF8 FZD4-DT NINJ1 NEK10 PRRC2A CSNK1G3 TMEM134 KRT8 ENSG00000256206 KLC2
MFAP3 GAS5 SRGAP1 AC010319.3 PGLS OXLD1 DXO SLC10A7 ENSG00000215447 SIM2 IGHMBP2 LINC01910 UGDH ZNF721 AC009133.2 STX4 ALG13 TTC17 UBXN4 LINC00707 ARSB NKAIN4 SMG5 BLOC1S6 NOP2
METTL23 CLEC1B ARL2-SNX15 SCARNA2 UBE2Q2 RNU6-347P CASK ARHGDIA LOC105379230 AC034102.3 MTFR1 NFX1 AL133330.1 PXT1 ENSG00000251298 ATF6 RNF44 RPS23 ENSG00000250362 COG8 AL353708.1 CDADC1 AC007881.3 WDR53 AC027045.2
BHLHE22-AS1 TM4SF18 CD55 CCDC47 ZNF473 SLCO2B1 ZNF574 LINC00473 AC010333.3 TUBB2A GTPBP1 ANO6 CBX6 AC010326.3 HACD3 DAP3 LDAH ATF5 C11orf68 GALT SSTR5-AS1 WHSC1L2P SMARCD3 JUND DYNLRB1
CDH23 TBX3 CA12 ZNF628 NETO2 GFI1B GSN CHCHD4 CDK11A MIR320A HDLBP HELQ CKLF-CMTM1 GRAMD1B CMBL ENSG00000278013 SPRED2 ZSCAN29 H3C13 HECTD2 CFAP36 MYO1C ATP2B1 RPS6KB1 URGCP
KBTBD7 BRD2 CRELD1 SNHG32 ARB2A NIP7 SMAD6 POLD2 ENSG00000272617 MIX23 ZNF667-AS1 BCL2L2 MICU1 DPH6-DT TENT4B AC133550.3 OTULIN-DT ZMYM3 LNP1 AHCYL1 MAPK8IP3 AP001107.5 DYNC2I1 NRL LINC02068
FMNL1 DAB2 TNRC6C ZNF561 LINC00847 GSE1 ALG3 VPS33A RGMB CDK5RAP1 MRPL28 AC099482.1 TMEM167B WDR87 RPL22 DGAT1 DNAJB1 DGKA NPRL3 ENSG00000255145 MAPKAPK5-AS1 NPHP3-ACAD11 ENSG00000250264 NCAPH2 EYS
HDAC6 ENSG00000215440 DRC9 GPR107 INTS10 AC012501.2 ENSG00000281311 MRPS10 SYCE2 ENSG00000259699 ENSG00000279283 ENSG00000224252 SOST DAZAP1 RNU6-92P FAM131B-AS2 SYT7 SERPINB6 MIR3143 THOP1 ECSIT PRPF40B TPGS1 RBM17 CACNA2D4
NTMT1 CCDC91 AC020765.2 TNRC6B TOR4A GLYCTK ENSG00000255104 EMP1 RN7SL346P ARRDC3 LAMTOR2 TAFA2 SLC25A3 AP003064.1 SEC62 NDEL1 ARPC1A MRFAP1L2 EMSY-DT P3H3 AC010761.6 PREX1 JMJD8 VTA1 SKAP2
ENSG00000283208 FIRRM ST7L ZNF189 RPL36AL USP32 RBM42 MIR6068 TRMT61B FAABTP POLR2B TASOR MIR4665 RERG CAMTA1 SEM1 ZNF547 XYLB ENSG00000259827 AP001453.1 MTG2 CP LITATS1 GUCD1 SPATA24
LOC124900275 EPPK1 BRSK1 SPIN1 SETD3 NRN1L H2BC9 ENOPH1 RPS16 MAP2K2 DCAF12 NDUFB6 LINC01398 AC121338.1 ZBED5-AS1 PUS7L TMEM50A CUL3 GNG4 PLEKHB2 TRAPPC4 CFAP69 ENSG00000232104 AL162400.1 PSMA5
NLRC5 CD47 LRRC28 CSGALNACT1-AS1 TLCD1 CCPG1 GOSR2 ENSG00000245750 ENSG00000272822 TMEM256 RPL34-DT AHSA1 NREP RFC2 ENSG00000266304 EBNA1BP2 AMN1-AS1 KDM4C KLHL3 CLDN16 SAP30BP ENSG00000279840 MFSD1 ARHGEF16 ENSG00000260519
XRRA1 LIG4 SIRT3 LRP6 LOC124904917 SNX27 TNFRSF10D ZNF232-AS1 PPM1G MTHFD2 TP53BP1 ENSG00000262481 COQ5 IL5 RPL36A ENSG00000279450 DNMT1 HENMT1 TMEM72-AS1 USP3-AS1 ENSG00000229582 CD99L2 BSDC1 EMSY MAX
TPST1 PHC1 MESD ZBTB2 UBXN7 CELSR3 ENSG00000255270 RARS2 GSDME WDR45B PHAX SEC22B AC006299.1 MTMR2 SRSF9 SERTAD1 AC142472.1 MEMO1 RNF138 LRRC37A5P ZSCAN2 AC138331.1 GSPT1 TTC8 MED13L
PSTK AC245052.1 MVB12A YARS1 DNASE2 SNORD60 BCL9L ENSG00000232369 MRPL55 AKTIP SKIC2 ABCA3 N4BP2 SOX13 CTTNBP2 SRRM2 PEG10 AKR1A1 CLPP PLP2 TOP1 MBTPS2 SOCS7 NDUFB1 CCDC134
ENSG00000224032 ENSG00000180385 ARHGAP45 ENSG00000235790 SEPTIN5 NUF2 AL031710.2 IZUMO4 ETV2 NPHP4 ICE1 TFCP2 RBM14 EXOC8 NDOR1 WWP1 SP5 FBXW9 RNU6-316P CHTF8 CACNA1D CPLANE2 ZNF789 SLC25A51 AP001160.3
RPS6 ENSG00000250762 ALOX15 AC025766.1 LRATD2 SF3B6 MASTL ENY2 FOXP4 PPP6R3 CALM3 MFSD12 PHF8 LOC613206 SEC11C IQGAP1 DHX35 MAP2K7 UBE2F-SCLY ENSG00000267432 SCARNA17 TMEM82 DENR DMTF1-AS1 ADGRG1
RFK MIR4669 MICB SUN2 SYCP2 ROMO1 ENSG00000267144 DENND5B-AS1 ENSG00000267178 ENSG00000270136 HISLA CTPS1 CIITA ENSG00000226036 TELO2 MXD3 GTF3C2-AS2 AQP1 EMC4 RAB35 ENSG00000254791 SLC9D1 EIF2B2 ENSG00000272931 LINC00426
TASOR2 PRKAA1 ZNF383 NME1 EIF3L AC027307.1 ENSG00000261431 QTGAL THAP10 ENSG00000255254 MMUT MZF1 SLC25A36 SARNP IRF3 PIK3IP1 H4C3 DNAJC14 PRKCZ DDX19A-DT TRMT112 GUSBP11 BBS2 AC022201.2 ANAPC11
CRBN COX15 AC006026.3 RASA4 AP001363.2 LTO1 ENSG00000171570 SNORA3A AP001412.1 DAGLB PROSER3 AL022157.1 FAM217B ENSG00000274823 ANKRD45 CUTC ACE2 PPFIA1 PRDM4 ENSG00000255443 IER3 TOX2 RILP BBOX1-AS1 NME2
INO80E AC016257.1 AC084125.1 AC063962.1 PRSS22 RPS10-NUDT3 CCSER2 ENSG00000258999 SH2B1 RNU6-681P AL589935.1 IGF1R RAB40B ENSG00000223899 MTERF3 ATF6B SELPLG SNRPB2 ERICH5 SNX3 MRPS34 GPX2 DENND3-AS1 PPAT HSPA1A
POFUT4 CHD9 SPEF2 RPL23AP79 GNB2 GPX3 CCND2 NR1H2 EME1 CFAP73 KANSL1L KDM8 CEMP1 RHOB SP3 WAPL-DT FRA10AC1 ENSG00000259164 ENSG00000261071 GPANK1 ENSG00000237936 SPRY2 SCAMP5 ST6GAL2 RWDD3-DT
PIF1 DNAH9 YWHAQ RPS2P6 DPP7 IFT74 NCKAP5L TCERG1 LENG9 TIMM17A NUDT1 CIRBP-AS1 RIT1 LGI4 ARL2BP RLF MAPK6-DT RNASEH2C SAT1-DT MAPK10 LYN ZNF700 MAIP1 GGA2 CCDC157
TBL3 CSHL1 MIR155HG LOC124902888 PIGZ FRG1CP CEP63 GLUD1 SPRING1 OSGIN2 PI4KB RWDD1 LMTK1 ZNF48 NR3C2 RBKS AC006159.2 ASS1 SUDS3 TBP AL008718.2 SAAL1 RUVBL2 VRTN PLEK2
CHMP3 HSP90AA1 PSMB5 MPZ EEF1G LOC101929566 ERI2 ENSG00000256803 JARID2-AS1 UNG SLC60A2P1 PER3 MIR4710 ZNF511 NCAPG RALGDS RABGEF1 C5orf22 LMAN2 ENSG00000227832 MACC1-OT1 CNOT11 CDK4 ZNF800 CYB5R1
ATXN1 WSB2 ENSG00000248334 RAB5IF CEP170 GDPGP1 CRYZ BDP1 ELOVL1 FAN1 ENSG00000234518 MRO RNF217-AS1 LGALS8 PTMA RAD17 WDR54 FBXO24 AL360268.1 YTHDF2 P4HA2 AIG1 EFL1 SLC22A4 PATL2
SBNO2 GNA15-DT TANC1 ALDH3A1 NHLRC2 GTF2F2 SRC IFI30 PHF21A PDE8A M6PR ZFPL1 LINGO1 ARF1 ANKRD28 ENSG00000238290 LATS2 PPP1R18 LINC01944 LOC124903031 MFHAS1 C2CD3 TPSG1 LOC101929269 PARD3B
CCNL2 LOC107986277 ENSG00000243280 SACK1H LINC01679 GLIS2-AS1 SLC26A9 RIC1 NUMBL LINC01567 ADAMTS6 AP1M2 AL645941.1 KCNIP2 SSR3 SEC23B TPRA1 TEFM ACBD3 TM4SF1 DRC4 EZH1 CAPNS1 AC115618.1 SMU1
KCTD3 CHN1 PRDM1 ENSG00000146147 TOMM22 AC008667.3 MORC2 SNORA50C RBM39 GSS TARDBP ENSG00000226472 MIS12 KDELR2 EIF4G1 AL139099.4 YBEY BEST3 GEMIN5 CALM1 MARCHF6-DT AC100807.2 U2AF2 LINC00488 DDX47
FAT1 HJURP CENPL TIALD ENSG00000268133 YIPF4 ENSG00000144455 MATCAP1 OARD1 LFNG H2BC8 RPS5 TGFBR3 PCLAF ENSG00000253395 MTHFS ENSG00000271430 SSTR5 PARK7 CFAP299 ENSG00000229647 AL009181.1 AC007663.3 ENSG00000258186 ENSG00000236056
SMAP2 POLR3B H3C12 DCPH1 LINC00471 KYAT1 KIF1B ENSG00000249085 ARAP1 C1RL HIC1 PLXND1 ERH WNT5A AC027808.2 ST3GAL3 TM2D2 TMEM63A C14orf119 ADPRH MIR514B ACE2-DT CRTC2 PRANCR MCRIP1
CPM AC008608.2 MTND5P23 TRMT2A RBM26 SNORA16A CRLF3 KBTBD2 RPS13 AL109614.1 LOC124901582 DCTN6 DYNC1H1 XRCC3 SNX1 GCNT3 SRSF7 GPAT3 ZNF256 DAAM1 RNF14 HIP1R LPP ZNF771 CEP104
NOXA1 ENSG00000227110 AC010504.1 AC068205.2 ENSG00000230647 AKR1B1 LAMB1 STXBP4 ARL15 PSME3 ENSG00000244513 LOC124902847 UBP1 SRSF10 BST2 RNFT2 ZNF56P RBM26-AS1 STRBP TMEM116 TVP23B DHPS CDCA3 ENSG00000232115 CAPN5
ZNF703 CAPZA1 SNORD82 ANKRD13D IMPDH2 ATP5PD THNSL1 NIFK-AS1 TMEM79 TOB2 ZNF781 LRR1 RPL18 LOC100507250 UEVLD TAF4 ENSG00000214900 AC087518.1 CD151 COQ10B KBTBD6-DT ZC3H15 MYO10 ENSG00000225511 AC087885.1
CBLN3 CBX3 VN1R66P H4C1 ZNF219 CRIM1 BNIP3L PARD3 LOC105371240 BCAT1 TNFRSF10A-DT AC051619.8 LDLRAP1 ENSA CEP120 MIR4470 FBXO4 ENSG00000267287 SNHG1 STMP1 AREL1 BTK ZNF691 NDUFC2 SLC25A5-AS1
RSRC2 AC245014.1 ENSG00000277466 ENSG00000263884 ITFG2-AS1 SMC2 NUCLEOLIN PHACTR1 FAM86FP RPS3A MT1A CALR3 FXR2 RGS9BP DIAPH1-AS1 CYB5D1 ATP5IF1 LOC100289230 ENSG00000273106 NAIF1 SNW1 UCHL5 CELF1 ENSG00000274874 RPL23AP42
RO60 RORC ST3GAL2 AC104123.1 DRG2 DDX19A FHL2 OIP5 ZNF407-AS1 FN3K PRR16 AXDND1 SNORD94 ZNF546 UHRF2 MANEA-DT CREG2 SLC9A7 ZMAT5 COPS5 ADAM9 KCP ALKBH5 RBCK1 BSG
ENSG00000234695 ZCCHC7 MEPCE IGLV1-51 PKM ISCA2 COPS7B UBE2D3 GNAI1 C22orf46P CLDN7 RHOV ENSG00000261067 PPP1R2 CDKN3 SCOC BTAF1 XPNPEP1 NPLOC4 MAGI3 TSG101 ST3GAL4 PARD6B F8 ZNF584
LSM8 METTL3 EPHA7 ENSG00000267402 FUNDC2 LINC01089 VEPH1 UBE2M VPS45 FNBP4 DNAJA1 TCF4 CCDC97 ASAH1 TSR1 MCFD2 ENSG00000218996 CTTN ENSG00000259685 TUBB4B METRN CIAO3 TRIAP1 ASB8 AIFM2
S100P Z99774.1 SYTL4 SRF KLHL27 ENSG00000258048 HECA HNRNPU FOXF1 EIF6 RNU6-1148P ZC3H7A AP000424.2 RMC1 LINC01012 BTBD10 AL583722.1 DNAJC5 MTCH1 SKIL TMEM39A RRP15 DDIAS GNB5 AC126696.1
DDX20 ENSG00000240790 AADACP1 ENSG00000233396 AFP PLD3 PIK3R1 UBE2V2 PANK2 ZNFX1 PARL NUS1 AC010973.2 KIDINS220 LGALS3BP ZNF180 SNORD26 CIPC PPCS AC097724.1 ENSG00000272502 TMCC2 SELENOT DCTN1 RBP4
ENSG00000273331 TRIM16L IFTAP AC090844.2 TMEM145 PMPCA ERLEC1 TNXB ENSG00000270607 CSGALNACT2 ENSG00000259775 PLOD3 TMOD3 SNORA80B GPC1 RNU6-1245P LINC02502 PRR15 CCP110 TDG PXK TRIP6 PRRT3-AS1 NUDCD3 BCAS4
TIMMDC1 CDS2 REL LINC01629 SLC38A6 CHI3L2 C1orf53 GTF2IP12 CREBZF CEP57 ZNRF3-AS1 PPP1R8 RANBP6 MIR153-1 GLT8D1 ABCC5 FMNL2 ENSG00000261485 MPLKIP ACAA1 ETNPPL TMCO1 CCDC127 ENSG00000239523 SHC1
POLI UBE2H GRIP1 NACA4P RAB40C LINC02889 BRWD3 ENSG00000279491 ALG10B ATP5MC2 CIC CDKN1A RHCE ENSG00000245322 RACK1 DDX17 ENSG00000277602 AC126121.2 AC073842.2 SLC29A1 ENSG00000272172 FOCAD-AS1 DNAJB5 AC015795.1 APPL2
RN7SKP192 RRBP1 DYNC2I2 CAND1 NUAK2 RCE1 AGBL5 ENSG00000260774 ENSG00000283142 MRPL11 CPEB2 AC020978.4 DPH1 CCDC88B KCNK6 ENSG00000267314 C19orf44 BBOX1 ACTB HPS6 SNF8 TOR1A TUBGCP3 PLCB4 ANO10
HDAC11 NAP1L2 CCNY HOMEZ ANKRD11 BZW2 CD82 DUS4L FAM216A RMP64 SIRT6 AC011815.1 SNHG8 PHF7 MIR339 PTPMT1 GORAB MIR1538 MRPL35 TMEM263-DT SEC61A1 PPP2R5C AGAP3 LRIG1 SNX17
AP2A2 ZWILCH AC007493.2 SHISA5 AC114956.3 TLCD3B CPSF4 MTFMT TTF1 TNS1 LOC101927609 FAM47E SPTLC1 LINC01551 VIM LOC102723834 AC021422.1 ZNF646 AC010327.5 HNRNPUL1 IRS2 FO704657.1 APC HACD4 RAD23A
UBAC2 ENSG00000270781 ENSG00000280180 SLC7A5 PCSK4 NKAPD1 COQ10A BTG2-DT CCDC150 ENSG00000249985 SPIN3 ITFG1 EPS8L1 TFEC BICRA GADD45B TMEM126A ZNF670-ZNF695 ENSG00000272525 ACLY SMAD3 RPS27 VPS13C CBR3 ENSG00000279140
DNAJA3 LOC100130731 ENSG00000259084 KCNJ2 DERL1 IFT122 AC023509.3 CHMP4A CKS1B AC017083.1 ANKUB1 TRIM14 MRPS31 ALDOA WDR89 BRD8 GZF1 ARF6 TFIP11 NAP1L4 MSH5-SAPCD1 SNHG33 RPS20 FAM219A RPL13AP2
DIO2 DRAP1 AC245041.2 RDH10-AS1 ADGRV1 TTI2 AC009126.1 BROX KCNC3 ZBTB45 ARMH1 ENSG00000159239 CCHCR1 RAB39B ERLIN2 AL354707.1 ENSG00000231991 AC008572.1 ZNF354C DEPDC1B SLC33A1 ZCCHC14 H2BC12 WDR82 TRBV14
CDCA2 EIF3J PRMT1 DAP AC008738.1 SPARC GNL1 ADK PACRGL NSMCE3 TXNDC5 IL1R1 MLLT10 ENSG00000260148 TM2D3 LINC01778 LINC01431 KMT2C LMF2 TENT5B NUFIP2 TNFSF9 ENSG00000282836 CHST3 CLN8-AS1
TYW5 ENSG00000283525 DMKN DCUN1D5 AC026471.4 NUP58 MBD4 AC025048.1 ENSG00000196826 MPI SNAP25 RAB4B GMPS ILF3 RASD2 PMS2CL MAP3K12 COL7A1 MICOS10-DT PCAT19 NUDT5 AHNAK2 COL16A1 ATF7 TXNIP
ACSL3 KAT5 ENSG00000230820 SBDS CPA6 TRIM41 ENSG00000259867 ARHGEF17-AS1 MBNL1-AS1 KRT15 PSMD8 ERCC4 ENSG00000223813 ENSG00000224616 MIR3189 GRIFIN USP20 EIF4A1 ANKMY2 AC139530.1 SEC31A LIX1L-AS1 HERC4 SLIRP IRAK4
WDR1 ELOA-AS1 EIF3M FCMR MRTO4 UBE2F MIR4531 ENSG00000272663 TSN IRAK1 ABHD14B ENSG00000258955 FANCG RLIG1 SP4 MTHFD2L NHLRC3 ENSG00000277599 MRS2 UBXN11 CT66 AC009309.1 CXCL8 ENSG00000236200 TMEM198
P3H4 NUP93-DT MOB2 AL592071.1 ENSG00000253669 NT5DC2 UBE2D2 YWHAE PRRT1 ARHGEF40 TAP2 BX323046.1 CHMP6 ZC3H12A MAST4 PIGBOS1 MORF4L1 ANAPC7 RIF1 GXYLT1 RPS6KA1 LYRM2 SF3B2 EML2 U4
MIR6781 UBE2V1 NDUFA6-DT ENSG00000260475 CAV1 WDFY2 NFKB2 DENND6A IFNGR1 KIF9 PSMD5 NDUFA2 GPHRA TCTN3 MRM2 PLCE1-AS2 FBXL14 KCTD16 DLD GUSB PTPA LINC02026 FBXW2 VRK2 AL136309.4
LINC01348 RNF168 COTL1 ENO3 HMGA1 MCMBP GIGYF1 RSRP1 FANCI RNU6-841P MROH1 LACC1 CCDC174 KLHL11 TSKU RNU4-66P IL4I1 MLST8 PSMB1 DFFB CENPM RING1 KDM2A C17orf58 GDF9
SPC25 LOC646012 MED31 CATSPER2P1 DRAM1 MTNAP1 KRABD4 UQCR11 LYPLA2 TTC41P LTN1 ARHGAP17 NRP1 ENSG00000280155 PSMA4 RNF31 TFAP2E-AS1 ENSG00000271443 MEAK7 UBE2K RSPH3 CLP1 MCM4 PRKD2 AL161638.2
YIF1A ENSG00000279613 NCOA3 IFT140 ABHD12 ENSG00000223716 RPA3 CBR4 CFL1 PSMA3 ZNF17 CDC25B ZNF696 ENSG00000279243 ELP5 ETV3 ZNF184 UBXN1 ENSG00000198788 PFKFB3 FRMD6-AS1 FAF1 ENSG00000272967 ENSG00000277782 CEP112
KDM4A HIPK1-AS1 NKTR STARD13 CEP85 MID1 HSPA9 MRPL32 BIRC2 FAM81A TMEM160 USP42 FHAD1 LRP1 KMT2D CARMIL2 PCBP1 NUDT4 LOC105371430 SNCG WDR4 TSFM ENSG00000258101 ENSG00000223797 LEKR1
RAPGEF1 TLE2 RBM12 BCL2L12 PPIL1 BAG1 NCF2 AARSD1 ENSG00000152926 LINC01697 MTHFD1 MALSU1 NRSN2-AS1 FKBP10 MRPS2 RPL24 AK3 PDCD2L AP001046.1 EIF4A1P4 ANKRD2 STRA6 IRF2-DT SLC25A30 TOPBP1
HINT1 CCDC57 LOC105372988 ZNF627 ENSG00000256540 GNL3 RALA PA2G4 UBE2E1 MRPL15 LIPM ACD ENSG00000144785 CSTF1 ENSG00000223910 HMGN4 ZNF207 DDX42 ENSG00000261553 PIGO-AS1 PLEKHA6 OR2A5 FBXO22 COQ4 STEAP2-AS1
LINC02851 TPCN2 NEDD8-MDP1 MAP4 PDCD10 CNOT2 EGR1 DCTN6-DT RANBP2 SLC36A4 ATOSA TMCC1-DT BRD3OS CCT7 ENSG00000256100 JADE2 EPN1 PPIA MARS1 FOXRED2 PDIK1L DEDD ENSG00000254692 PSMC5 CNRIP1
ENSG00000230992 TPD52L1 CUEDC2 BBIP1 RMP24P1 CALM2 SLC29A2 MAP3K8 REX1BD LINC01635 AC098614.1 SNX18 CLN3 C1orf216 BAG5 APTX KRT80 PPP6C ANXA6 MEIS1 BCL2L2-PABPN1 ENSG00000105793 METTL6 GCLC PANX2
ENSG00000260735 CAGE1 AP1S1 MARCHF2 HID1 RNU6-1021P ENSG00000164053 ENSG00000258957 UBR4 PCF11 ACY3 SH3BP4 RNU6-1 AL662791.1 LOC101928893 TRAF7 PLEKHA8 PDK1 WASHC2C NDUFS7 HLA-DMA CSNK1G2 H2BC5 APOO PLA2G6
TPGS2 TSGA10 SEPTIN7P2 UBQLN1 RMI2 RNF103-CHMP3 TTC3 BTF3 RRP36 ENSG00000231210 TTC9C PDHX AC002310.2 DIAPH1 EDRF1 PRPF19 AJUBA CYTIP RASSF7 DGKG PRECSIT C11orf98 SNUPN RNF113A HILPDA
CKAP5 SMAD5 CENPT AURKB RRS1 CDC42EP4 CASC11 CHP1 AL353801.3 KIZ RANBP3 G6PD BPTF AC016526.4 CDRT8 PTK2B H4C2 PBK NNMT NEMP2-DT SUMF2 LOC93429 GBA1LP NUP62 LSM7
RBM15B ACTN4 ENSG00000245958 CAST TROAP C6orf89 G6PC3 SLC35A4 ADGRD2 AC105177.1 S100A14 AL023881.1 GBA1 MRPL20-AS1 CCNI LOC124900632 ENSG00000229498 HAUS5-DT ERCC5 ATP2C1 TSPAN1 AL157834.1 BLZF1 LRP10 RRP12
BMPR1A AP001775.2 IARS1 SRRD ATP23 AC006238.1 PTGFR NHERF1 AC025442.1 SLC25A21 SEC13 HNF1A PNRC1 MFSD11 TMEM144 ENSG00000273155 MAGEB1 TIGD6 SUPT5H H2AZ2-DT WDR91 PRR5 CLINT1 LOC105369558 STOML2
THAP12 ENSG00000254860 AC011445.2 SLC4A2 INO80B DUSP10 RN7SKP35 NFE2L2 COLGALT1 HOOK2 XPO6 ZC3H6 ZDHHC1 NLK SLC25A45 NR2F1-AS1 AC009961.1 LEMD1 AC073508.3 EPHX2 MRNIP-DT TKT PELP1 LRRC41 MAPK12
ENSG00000228167 RCC1 PDCD5 HINT3 SESN1 TMEM258 PLEC MAP4K5 BCDIN3D-AS1 GINS4 BUB1 AC009035.1 DDIT3 UPF2 NIT2 TRPM7 WDR55 XYLT1 BAP1 SLX4 CHCHD10 VCP TBC1D19 AC104785.1 ZSCAN31
AC012358.3 ENSG00000263627 ACOT7 HCFC1R1 GPSM3 SNAI1 NKRF SNRPD2 ZFYVE21 KBTBD4 RGS10 RAD51AP2 HTD2 EN2 LGR6 HASPIN ELK1 ANKRD24 B4GALNT1 TRAPPC10 ANKRD40 BBS4 CAPN7 RERE TSLIG2
TBCD BUD31 ENSG00000269590 ENSG00000267110 MAML1 POR CTC1 NOG SELENOF KBTBD11-OT1 IDH1-AS1 LOC105372165 AHNAK C6orf52 ENSG00000235494 ENSG00000234896 SMC1B ETV5 LACTB2 DROSHA FGA NCOA7 LTBP4 FBXL19 ENSG00000272086
CYB561D2 DDX23 ENSG00000255054 BLCAP INTS6-AS1 VPS9D1 NAA50 S100A13 LOXL3 ARV1 SLC5A6 COMMD1 EPAS1 CENPN ENSG00000141979 FAM50B AKNAD1 THOC6 IL6ST AC104662.2 METTL17 GTPBP2 HAT1 ENSG00000235159 CLPB
NAPEPLD NDUFV1-DT DNAJB4 MAS1L SPDL1 LINC02541 C11orf24 SOD1 ENSG00000280161 LINC02864 EMC7 AIFM1 CUL4B SNORD13 SIL1 RAD52 SND1 GALK2 EHMT1 DDX60L PGBD4 MIR4664 S100A6 SCLT1 RPS8
CLCN6 NLGN1 HEBP1 PAX9 RPS4X DHRS4 PPM1A PDAP1 SRRM5 LRFN4 HAUS5 EMD SACK1B CYP27A1 ENSG00000279257 TTC28-AS1 ENSG00000280893 MBTD1 LRRC57 ENSG00000249740 SLC16A3 AL451085.1 ACP2 KRT2 MTMR4
ZNF689 NXT1 FAM86DP PSMD13 PTPRH EFCAB7 SYAP1 ARHGEF19 PAK1 TCAIM WHAMM LOC105370777 C11orf98P3 CACYBP NCBP2AS2 Telomerase-vert TKFC CFAP61 STT3B ATP6V1G1 KIF16B IDS TGFBI ZSWIM8 ENSG00000260170
ANXA1 LOC124909376 TRERF1 KARS1 HAGLR CPT2 RNU5D-1 ENSG00000237039 RNU6-2 EP400 ENSG00000227330 HSF1 TMED10 CTNNA1-AS1 COX17 RNF111 MSANTD3 INTS2 PDHA1 ENSG00000223485 MNS1 VDAC2 AP5Z1 GSTP1 NFKBIA
RNASEH1-DT MRPS30-DT ENSG00000267582 ANAPC13 RNA5SP222 PPEF1 NUP205 TSPAN10 FOSB SP140L AC069185.1 EIF2A PPP1R35 BCAP31 RNVU1-31 CHCHD5 PTPN1 ANKFY1 PLEKHG5 IFI44L SSPN-AS1 MBNL1 ANKRD36 ENSG00000271784 HOTAIRM1
NAMPT NDUFA1 ACSF3 IL15RA MAP1LC3A ZNF551 QRICH1 CDKN2B-AS1 EMC6 KBTBD6 DNLZ ENSG00000271853 PKP4-AS1 SRFBP1 PRPSAP1 LMNTD2 ZNF23 NDUFA9 FGF5 ARHGAP19-SLIT1 B9D1 PSMG3-AS1 ARPC5L SNORD12 ENSG00000280426
NTAQ1 ENSG00000256966 C1QTNF9B SLCO1B3 GPN3 RASGEF1B SLC26A1 KTN1-AS1 RMI1 STEAP2 EDC4 ENSG00000266955 TRIM69 ENSG00000259467 MIR3912 RPL5P24 STRN4 ARPC3 TRAF3IP2-AS1 DNM1 TWF2 COMMD4 MED16 SNORD101 RPS9
ENSG00000274430 FUBP3 FCGR2A SSU72 TULP3 EPHA2 LINC01909 TARBP2 E2F7 H2AC11 TAF3 NUP214 RBM18 ACAD9 PCDH9 PHGDH DDX3X SNORA57 SLC20A1 SNHG20 LINC01376 ARL13B TUBG2 AC022509.4 ZNF276
SLC38A4-AS1 SF3A3 BACH2 NLRP1 RETREG1 ASPH CIDECP1 SDF2 JAG2 MIR4515 SCAF1 FAM32A TRMT5 PLPP3 AL034548.1 DCTPP1 YPEL1 GORASP2 BAIAP2 CSRP1 ENSG00000232493 DEDD2 ENSG00000252139 RAB2A ZNF252P
HOXB3 RNA5SP40 SUCLG1 ENSG00000233797 PIK3R3 SLC25A37 NDUFB2 NUP153 ENSG00000258657 PLCXD1 NOL6 SLC12A6 AL357500.1 WDFY3-AS2 NOL7 RAD54L RNVU1-19 PRAF2 MDM2 CHD1L COPS2 ANKS3 ARMH4 AC068580.1 SUGCT
DPM2 PIERCE1 CCDC142 CPB2-AS1 CEBPA-DT ARL6IP1 KCTD13 ATL3 WRAP53 NFXL1 EIF2B5 ENSG00000258677 TRIP13 LOC100422497 ATP6V1E2 CBX8 UBAP2L AC016738.1 RBM45 UXT TIMM22 ATRX THUMPD3-AS1 TRA2A RGS11
ENSG00000230256 CORO2B GTF3C4 RPL5 AC090617.2 EEF1A1 RBSN ENSG00000279422 CDKL3 ENSG00000226419 AL138995.1 OCEL1 HEXIM2 RAP2B LOC124903372 RAD9A AC063923.2 GOT1-DT AC105935.1 HMBS ZNF622 TNNT1 MRPS17 LOC107984195 ENSG00000228236
NSRP1 CHAMP1 STXBP1 TMEM250 AL033539.1 ITCH RAB11B VCPKMT LINC02209 FBRS CYP24A1 FYN UGP2 RNU6-914P ATP1B3 STIM1 AC091820.2 LYPLAL1 IFRD1 PHKB SNAPC4 DCDC1 FASTKD1 ZNF609 RPL3
ZNF213-AS1 ENSG00000170919 EIF2AK2 ZC3H11A TSLIG3B YIPF1 HHEX CCDC71L TMEM167A TRPA1 TTC14 TFG WWP1-AS1 ELAC2 FAS FAM120B ECD ACTR10 GLB1 SWI5 FRS2 SLC33A2 GABPB1 ITGA6 POP7
DDX39B-AS1 NVL OS9 CWC27 UBE3C PFKFB2 NDUFS5 LUZP1 ZNRF3 MSTO1 CIAO2B NME6 AC010336.1 TNFRSF10B AC073288.1 TFPT BRAP NUBP1 MED22 SSBP2 LRP4-AS1 ENSG00000273184 INPP1 ENSG00000267737 AL353803.4
DHX30 HNRNPA2B1 TP53BP2 MIIP SCAT8 AC120024.1 GCLM TBL1X PIN4 LINC00857 MAP4K4 LINC02218 AC023389.1 ENSG00000251209 ENSG00000274798 APOBEC3A LINC01128 GEMIN2 GET4 AC025947.1 SUPT6H TTLL1 AL031118.1 GLA SNORD59A
TLE3 SLC30A9 ENSG00000204709 ENSG00000274855 BIN1 ABHD1 ENSG00000237154 IFT56 ENSG00000196096 PLCG1 NMRAL1 ZNF575 ACADVL MMP19 PANK1 NUDT6 CPNE4 UGT2B10 SCMH1 RHOBTB1 ALAD MST1L PHIP ENSG00000272894 DET1
RDH11 MOK SSR1 CYC1 DNMT3A ENSG00000115239 PDIA3 CAVIN3 ELOVL2-AS1 ENSG00000272195 AARS2 SMCHD1 GOSR1 CLCN3 GUK1 RBM5 HDAC4 DNAJC11 RPS25 MCTP2 COA1 MRPL52 ZMYM5 PARP6 SNRPA
COX6B1 PDK2 ENSG00000231294 AMD1 HOMER1 ENSG00000228293 AC104777.1 COPS8-DT RNU2-37P TRIM28 AC005355.1 LAPTM4A COG1 ATP5MF-PTCD1 ENSG00000264772 ENSG00000188365 DDB1 RNU6-416P H1-2 KIF3B CLTC SHANK2 CHERP GPRASP2 ENSG00000270024
CEACAM16-AS1 KANK1 USP38 TAOK1 SWSAP1 CYP19A1 NUP85 SYNCRIP TNS2-AS1 GTF2A1-AS1 NSL1 SEL1L TMEM268 DNAJC25 ALDH1A1 MTHFSD TNIP2 TBC1D17 LOC105372480 NAALADL2 RAPGEF2 MEGF6 MBD5 RAC3 PRP4K
NIPSNAP2 KCNJ2-AS1 ELN ARRDC2 NSUN4 TLN2 NFYC AP001432.1 ACYP2 AL118558.3 BAIAP2-DT AC020922.4 NT5DC3 EMG1 ZNF783 TRIM3 INKA2 AGPAT1 COA6 SMYD3 SMG9 MGST1 POC5 CNNM4 C17orf100
DOLPP1 ENSG00000244541 ZFYVE27 FCRLB SNORA14B C1orf122 TCF7 KIAA0232 ISG20 TYW3 PDGFRB ZC3H18 HIST1H3B LOC100422188 ENSG00000272446 THAP5 ATP6AP2 MATN2 BLTP3B-DT MRPL2 E2F6 LINC02410 ZYX EXOC2 RGS20
APBB3 ENSG00000182257 CDC37 AC100835.1 RUBCNL COQ6 SLC39A13 AGFG2 BRMS1 MIR27A ZNHIT2 ENSG00000227028 SNHG21 BMPER ENSG00000205534 HMBOX1 ENSG00000255136 MAGEE2 RPL21 AC018558.3 BCAT2 KPNA4 NEAT1 AP000879.2 SUGT1P1
NSFL1C STAMBP TMEM242 POLR2C EXOSC7 PAFAH1B1 TBC1D22A CDKAL1 AKAP19 ABCF2 LINC01460 PRMT5 PHACTR2 PHOSPHO2 COQ8A CBFA2T3 THSD7A TMEM253 JAML AC124067.4 NPHP3 AC006058.3 DACT1 ZFP37 ATP8A1
RAB30 RPL17 AC098934.4 FLRT3 ACTN1 GPX4 SNX12 PSMD14 SNORD43 LINC02981 CCDC186 ART3 PGBD5 VPS52 COQ8B TEKT1 ADAM23 CYREN TRABD2B MIR3926-2 GSTK1 CCDC12 SAR1B ENSG00000260498 MRPL12
NUP37 ZBTB8A CCT6A MYL5 RALBP1 ENSG00000272772 PCOLCE2 APOA1 SDS FZR1 CLDN2 SMG1P3 MATR3 ENSG00000256514 RARA KEAP1 ZFAS1 NFU1 TUBA4A ENSG00000229862
